transmembrane receptor protein tyrosine phosphatase activity
Rattus norvegicus, Gene Ontology annotations

Combining with a signal and transmitting the signal from one side of the membrane to the other to initiate a change in cell activity by catalysis of the reaction: protein tyrosine phosphate + H2O = protein tyrosine + phosphate.

Identifier: GO:0005001
Parent terms: is a protein tyrosine phosphatase activity; is a transmembrane receptor protein phosphatase activity
Aspect: molecular function
Evidence codes: IDA direct assay; IEA electronic annotation; ISO sequence orthology; ISS sequence or structural similarity; TAS traceable author statement

Genes annotated directly (5):
- Ptprf (protein tyrosine phosphatase, receptor type, F): enables, IDA PMID:7711057
- Ptprc (protein tyrosine phosphatase, receptor type, C): enables, TAS PMID:12496963; IEA; ISO
- Ptprm (protein tyrosine phosphatase, receptor type, M): enables, ISS; IEA; ISO
- Ptpn6 (protein tyrosine phosphatase, non-receptor type 6): enables, ISS; ISO
- Ptprt (protein tyrosine phosphatase, receptor type, T): enables, ISO
